# androstan-3-alpha,17-beta-diol dehydrogenase (NAD+) activity

Organism: Rattus norvegicus
Source: Gene Ontology annotations
Aspect: molecular function
Evidence codes: IBA biological aspect of ancestor; IDA direct assay; IEA electronic annotation; ISO sequence orthology; ISS sequence or structural similarity

Catalysis of the reaction: NAD+ + androstan-3-alpha,17-beta-diol = 17-beta-hydroxyandrostan-3-one + NADH + H+.

Genes annotated directly (5):
- Dhrs9 (dehydrogenase/reductase 9): enables, IEA; ISS; IBA; ISO
- Hsd17b10 (hydroxysteroid (17-beta) dehydrogenase 10): enables, IEA
- Hsd17b6 (hydroxysteroid (17-beta) dehydrogenase 6): enables, IDA PMID:9188497; IEA; ISO
- Rdh16 (retinol dehydrogenase 16): enables, IEA; ISS; ISO
- Rdh5 (retinol dehydrogenase 5): enables, IEA; ISO

Identifier: GO:0047044
Parent terms: is a steroid dehydrogenase activity, acting on the CH-OH group of donors, NAD or NADP as acceptor
